GO term: L-fucose metabolic process
Species: Escherichia coli K-12
Database: Gene Ontology annotations
Description: The chemical reactions and pathways involving L-fucose, 6-deoxy-L-galactose, a sugar that occurs in fucans, a class of polysaccharides in seaweeds, especially Fucus species, and in the cell wall matrix of higher plants.
Identifier: GO:0042354
Synonyms: L-fucose metabolism
Parent terms: is a fucose metabolic process
Child terms with annotated genes: L-fucose catabolic process (6)
Aspect: biological process
Evidence codes: IEA electronic annotation

Genes annotated directly (1):
- fucU (L-fucose mutarotase): involved in, IEA

Further genes annotated to more specific terms (6):
fucO, fucK, fucI, lldD, fucA, aldA
